# stereocilium bundle

Organism: Danio rerio
Source: Gene Ontology annotations
Aspect: cellular component
Evidence codes: IDA direct assay

A bundle of cross-linked stereocilia, arranged around a kinocilium on the apical surface of a sensory hair cell (e.g. a neuromast, auditory or vestibular hair cell). Stereocilium bundles act as mechanosensory organelles by responding to fluid motion or fluid pressure changes.

Genes annotated directly (1):
- tmc1 (transmembrane channel-like 1): located in, IDA PMID:28534737

Further genes annotated to more specific terms (23):
cdc14b, espnla, cdc14ab, myo1ha, cdc14aa, cib2, espnlb, whrna, ripor2, tspeara, adgrv1, espn, myo1ca, si:ch211-176g13.8, tspearb, pdzd7b, myo3a, mkks, pcdh15a, myo1cb, fscn2a, pcdh15b, rsph9

Identifier: GO:0032421
Synonyms: stereocilia bundle
Parent terms: is a cluster of actin-based cell projections
Child terms with annotated genes: stereocilia coupling link (1); stereocilium (18); kinocilium (5)
